Compound: XANTHINE AMINE CONGENER
Species: Homo sapiens
Database: DGIdb

Targets (6):
- ADORA1 (adenosine A1 receptor): inhibitor; GuideToPharmacology
- ADORA2A (adenosine A2a receptor): inhibitor; GuideToPharmacology
- ADORA2B (adenosine A2b receptor): inhibitor; GuideToPharmacology
- ADORA3 (adenosine A3 receptor): inhibitor; GuideToPharmacology
- CYP3A4 (cytochrome P450 family 3 subfamily A member 4): DTC
- EHMT2 (euchromatic histone lysine methyltransferase 2): DTC
